Phenotype: Fungal sepsis
Species: Homo sapiens
Database: Human Phenotype Ontology gene annotations
Description: Sepsis caused by fungal infection, characterized by a dysregulated host response to a fungal pathogen with systemic inflammation, organ dysfunction, and potential progression to septic shock.
Identifier: HP:5210141
Synonyms: Fungal sepsis bloodstream infection
Parent terms: is a Unusual fungal infection; is a Sepsis

Genes with this phenotype in their diseases (1):
- AK2 (adenylate kinase 2): reticular dysgenesis (OMIM:267500, 1/1)
